polycystin complex (GO:0002133)
Homo sapiens, miEAA, GO Annotations indirect mature

microRNAs (95):
hsa-miR-106b-5p, hsa-miR-1207-5p, hsa-miR-1234-3p, hsa-miR-127-5p, hsa-miR-128-3p, hsa-miR-17-5p, hsa-miR-185-5p, hsa-miR-1909-3p, hsa-miR-200b-3p, hsa-miR-200c-3p, hsa-miR-20a-5p, hsa-miR-21-5p, hsa-miR-216a-3p, hsa-miR-2277-3p, hsa-miR-26b-5p, hsa-miR-3192-5p, hsa-miR-324-5p, hsa-miR-3620-3p, hsa-miR-3667-3p, hsa-miR-3681-3p, hsa-miR-377-3p, hsa-miR-3914, hsa-miR-412-3p, hsa-miR-4270, hsa-miR-4278,
hsa-miR-429, hsa-miR-4292, hsa-miR-4300, hsa-miR-4306, hsa-miR-4441, hsa-miR-4462, hsa-miR-4467, hsa-miR-451a, hsa-miR-4644, hsa-miR-4688, hsa-miR-4691-5p, hsa-miR-4704-3p, hsa-miR-4763-3p, hsa-miR-4787-5p, hsa-miR-484, hsa-miR-486-3p, hsa-miR-504-5p, hsa-miR-5192, hsa-miR-548a-5p, hsa-miR-548ab, hsa-miR-548ad-5p, hsa-miR-548ae-5p, hsa-miR-548ak, hsa-miR-548am-5p, hsa-miR-548ap-5p,
hsa-miR-548aq-5p, hsa-miR-548ar-5p, hsa-miR-548as-5p, hsa-miR-548au-5p, hsa-miR-548ay-5p, hsa-miR-548b-5p, hsa-miR-548bb-5p, hsa-miR-548c-5p, hsa-miR-548d-5p, hsa-miR-548h-5p, hsa-miR-548i, hsa-miR-548j-5p, hsa-miR-548o-5p, hsa-miR-548w, hsa-miR-548y, hsa-miR-559, hsa-miR-5591-5p, hsa-miR-6085, hsa-miR-6090, hsa-miR-6132, hsa-miR-615-3p, hsa-miR-6721-5p, hsa-miR-6722-3p, hsa-miR-6726-5p, hsa-miR-6730-3p,
hsa-miR-6743-5p, hsa-miR-6749-3p, hsa-miR-6754-5p, hsa-miR-6770-3p, hsa-miR-6777-3p, hsa-miR-6789-5p, hsa-miR-6791-5p, hsa-miR-6792-3p, hsa-miR-6813-5p, hsa-miR-6820-5p, hsa-miR-6824-5p, hsa-miR-6827-5p, hsa-miR-6836-5p, hsa-miR-7107-5p, hsa-miR-8065, hsa-miR-8084, hsa-miR-8485, hsa-miR-888-3p, hsa-miR-920, hsa-miR-93-5p
